# abnormal somatosensory cortex morphology

Organism: Mus musculus
Source: Mouse Genome Informatics, Mammalian Phenotype annotations of single-gene genotypes

any structural anomaly of the area of the parietal lobe that lies posterior to the central sulcus and is concerned with receiving and processing general sensations from the body surface

Genes whose perturbation gives this phenotype (20):
- Elp2 (elongator acetyltransferase complex subunit 2): Elp2<em2Bjw>/Elp2<em2Bjw> PMID:33976153
- Esr2 (estrogen receptor 2 (beta)): Esr2<tm1Unc>/Esr2<tm1Unc> PMID:11226319
- Pogz (pogo transposable element with ZNF domain): Pogz<em1Tnkw>/Pogz<+> PMID:32103003
- Dlg3 (discs large MAGUK scaffold protein 3): Dlg3<tm1Grnt>/Y PMID:27466188
- Tuba1a (tubulin, alpha 1A): Tuba1a<Jna>/Tuba1a<+> PMID:17218254
- Kcnq2 (potassium voltage-gated channel, subfamily Q, member 2): Kcnq2<tm1.1Lvi>/Kcnq2<+> PMID:32239694
- Bhlhe22 (basic helix-loop-helix family, member e22): Bhlhe22<tm1Gan>/Bhlhe22<tm1Gan> PMID:18957218
- Dyrk1a (dual-specificity tyrosine phosphorylation regulated kinase 1a): Dyrk1a<tm1Mla>/Dyrk1a<+> PMID:22293606
- Tubb2b (tubulin, beta 2B class IIB): Tubb2b<em1Rstot>/Tubb2b<em1Rstot> PMID:31386652
- Arhgap33 (Rho GTPase activating protein 33): Arhgap33<tm1.1Wbm>/Arhgap33<tm1.1Wbm> PMID:22810622
- Braf (B-Raf proto-oncogene, serine/threonine kinase): Braf<tm1(ARAF)Urr>/Braf<tm1(ARAF)Urr> PMID:16980614
- Ephb1 (Eph receptor B1): Ephb1<tm1Dgen>/Ephb1<tm1Dgen> PMID:24997765
- Fyn (Fyn proto-oncogene, Src family tyrosine kinase): Fyn<tm1Yik>/Fyn<tm1Yik> PMID:15073522
- Chrna7 (cholinergic receptor, nicotinic, alpha polypeptide 7): Chrna7<tm2Bay>/Chrna7<tm2Bay> PMID:10800961
- Tubb2a (tubulin, beta 2A class IIA): Tubb2a<em1Rstot>/Tubb2a<em1Rstot> PMID:31386652; Tubb2a<em2Rstot>/Tubb2a<em2Rstot> PMID:31386652
- Arx (aristaless related homeobox): Arx<tm1.1Jno>/Y PMID:19587282
- Cul3 (cullin 3): Cul3<em1Limi>/Cul3<+> PMID:33727673
- Mapt (microtubule-associated protein tau): Mapt<tm2.1(RHOA*)Klt>/Mapt<+> PMID:20335457
- Nfix (nuclear factor I/X): Nfix<tm1.1Rmg>/Nfix<+> PMID:30503862
- Wdfy3 (WD repeat and FYVE domain containing 3): Wdfy3<disc>/Wdfy3<disc> PMID:25198012

Further genes annotated to more specific terms (14):
Plxna4, Slc6a4, Grin2b, Nr2f1, Lef1, Pantr2, Ntrk2, Ube3b, Bdnf, Epha4, Adcy1, Rims1, Aspm, Gap43

Identifier: MP:0000859
Synonyms: abnormal somatic sensory cortex morphology; abnormal somesthetic area morphology
Parent terms: is a abnormal cerebral cortex morphology; is a abnormal parietal lobe morphology
Child terms with annotated genes: abnormal primary somatosensory cortex morphology (16)
